Organism: Rattus norvegicus
Source: Rat Genome Database disease ontology annotations
Further genes annotated only to more specific terms: 2653
Evidence codes: IDA direct assay; IEP expression pattern; IMP mutant phenotype; ISO sequence orthology; ISS sequence or structural similarity

Genes annotated directly (93):
- Rac2 (Rac family small GTPase 2): ISO from CTD PMID:16330681
- Jak2 (Janus kinase 2): treatment, IEP PMID:23404057
- Gcg (glucagon): ISO from CTD PMID:3277781
- Lipe (lipase E, hormone sensitive type): IMP PMID:18413675
- Mtrr (5-methyltetrahydrofolate-homocysteine methyltransferase reductase): ISO PMID:15612980
- Atp5pf (ATP synthase peripheral stalk subunit F6): ISO from CTD PMID:16844662
- Aldh2 (aldehyde dehydrogenase 2 family member): IEP PMID:20957334
- Tnnt2 (troponin T2, cardiac type): ISO from CTD PMID:17848144
- Vegfa (vascular endothelial growth factor A): ISO from CTD PMID:16844662
- Hdac1 (histone deacetylase 1): ISO from CTD PMID:18625706
- Tcf4 (transcription factor 4): ISO from CTD PMID:16844662
- Casp9 (caspase 9): IEP PMID:15805231; IEP PMID:28825094
- Cp (ceruloplasmin): IEP PMID:19188839
- Nppa (natriuretic peptide A): ISO PMID:12916000; ISO PMID:26597775
- Ppp2ca (protein phosphatase 2 catalytic subunit alpha): ISO from CTD PMID:15247211
- Csf3 (colony stimulating factor 3): ISO from CTD PMID:19429242
- Nppb (natriuretic peptide B): IEP PMID:10828832; ISO from CTD PMID:18004637; ISO PMID:22038201; 1 more
- Tgfb1 (transforming growth factor, beta 1): ISO PMID:15938827
- Unc45b (unc-45 myosin chaperone B): ISO from CTD PMID:17189627
- Fbn1 (fibrillin 1): ISS from MouseDO
- B2m (beta-2 microglobulin): ISO from CTD PMID:16844662
- Nppc (natriuretic peptide C): IEP PMID:10828832
- Epo (erythropoietin): ISO from CTD PMID:16707910
- Uts2 (urotensin 2): susceptibility, ISO PMID:16508659
- Ptpn11 (protein tyrosine phosphatase, non-receptor type 11): ISO from ClinVar PMID:11992261
- Ltbp4 (latent transforming growth factor beta binding protein 4): ISO PMID:12208849
- Bax (BCL2 associated X, apoptosis regulator): IEP PMID:19820199
- Edn1 (endothelin 1): IEP PMID:16810072
- Myh7 (myosin heavy chain 7): ISO PMID:26597775
- A2m (alpha-2-macroglobulin): ISO PMID:20005173
- Atp5me (ATP synthase membrane subunit e): ISO from CTD PMID:16844662
- Xdh (xanthine dehydrogenase): ISO from CTD PMID:17217956
- Ogg1 (8-oxoguanine DNA glycosylase): ISO from CTD PMID:21873502
- Sco1 (synthesis of cytochrome C oxidase 1): ISO from CTD PMID:23345593
- Pln (phospholamban): treatment, IDA PMID:23458196
- Mt2 (metallothionein 2): ISO from CTD PMID:16144979
- Ncf4 (neutrophil cytosolic factor 4): ISO from CTD PMID:16330681
- Slc6a4 (solute carrier family 6 member 4): ISO PMID:10381332; ISO PMID:16380550
- Tnni3 (troponin I3, cardiac type): ISO from CTD PMID:19549929
- Sirt1 (sirtuin 1): ISO from CTD PMID:23217256
- Ppargc1a (PPARG coactivator 1 alpha): IDA PMID:23533487
- Abcc2 (ATP binding cassette subfamily C member 2): ISO from CTD PMID:16330681
- Foxf1 (forkhead box F1): ISO from ClinVar PMID:25741868
- Slc4a3 (solute carrier family 4 member 3): ISO from CTD PMID:16844662
- Pnpla2 (patatin like domain 2, triacylglycerol lipase): ISO from CTD PMID:21585347
- Mapk14 (mitogen activated protein kinase 14): ISO PMID:19617408
- Hspb6 (heat shock protein family B (small) member 6): ISO from CTD PMID:18948619
- Sox4 (SRY-box transcription factor 4): ISO PMID:9815146
- Thbs1 (thrombospondin 1): IEP PMID:16630453
- Ptgir (prostaglandin I2 receptor): ISO from CTD PMID:16154102
- Spp1 (secreted phosphoprotein 1): ISO from CTD PMID:23558518
- Crp (C-reactive protein): ISO PMID:11857055; ISO from CTD PMID:17388968
- Apex1 (apurinic/apyrimidinic endodeoxyribonuclease 1): ISO from CTD PMID:22262564
- Retn (resistin): ISO PMID:15670203
- Psma2 (proteasome 20S subunit alpha 2): ISO from CTD PMID:16844662
- Atp2a2 (ATPase sarcoplasmic/endoplasmic reticulum Ca2+ transporting 2): IEP PMID:23458196; ISO from CTD PMID:19328205
- Stat3 (signal transducer and activator of transcription 3): treatment, IEP PMID:23404057
- Casp12 (caspase 12): IEP PMID:28825094
- Casp3 (caspase 3): IEP PMID:28825094
- Agt (angiotensinogen): ISO from CTD PMID:19373235
- Cyp1a1 (cytochrome P450, family 1, subfamily a, polypeptide 1): IEP PMID:23391631
- Abcb1a (ATP binding cassette subfamily B member 1A): ISO from CTD PMID:16844662
- Th (tyrosine hydroxylase): ISO from CTD PMID:9822156
- S1pr2 (sphingosine-1-phosphate receptor 2): ISO from CTD PMID:16844662
- Muc1 (mucin 1, cell surface associated): ISO PMID:19856476
- Meis1 (Meis homeobox 1): ISO PMID:26597775
- Sod3 (superoxide dismutase 3): ISO PMID:16014615; ISO PMID:16840738
- Kcna5 (potassium voltage-gated channel subfamily A member 5): ISO from ClinVar PMID:22402074
- Ryr2 (ryanodine receptor 2): ISO from ClinVar PMID:17576681; ISS from MouseDO
- Myh6 (myosin heavy chain 6): ISO from ClinVar PMID:20215591
- Itgb3 (integrin subunit beta 3): ISO from ClinVar PMID:25741868
- Glul (glutamate-ammonia ligase): disease progression, ISO PMID:26395743
- Bsn (bassoon (presynaptic cytomatrix protein)): ISO from CTD PMID:16844662
- Adra2a (adrenoceptor alpha 2A): ISO from CTD PMID:16844662
- Mtr (5-methyltetrahydrofolate-homocysteine methyltransferase): ISO PMID:15202865
- Hadhb (hydroxyacyl-CoA dehydrogenase trifunctional multienzyme complex subunit beta): ISO from CTD PMID:17116638
- Cyba (cytochrome b-245 alpha chain): ISO from CTD PMID:16330681
- Rarg (retinoic acid receptor, gamma): ISO from CTD PMID:26237429
- Mir34a (microRNA 34a): ISO from CTD PMID:25448438
- Abcc1 (ATP binding cassette subfamily C member 1): ISO from CTD PMID:16330681
- Casp8 (caspase 8): IEP PMID:28825094
- Alb (albumin): ISO from CTD PMID:24309158 | disease progression, ISO PMID:15850960
- Hdac3 (histone deacetylase 3): ISO from CTD PMID:18625706
- Timp1 (TIMP metallopeptidase inhibitor 1): IEP PMID:19134282; ISO from CTD PMID:23558518
- Prkaca (protein kinase cAMP-activated catalytic subunit alpha): ISO from ClinVar PMID:25741868
- Il18 (interleukin 18): IMP PMID:20644901
- Pon1 (paraoxonase 1): ISO from CTD PMID:28396702
- Sfrp1 (secreted frizzled-related protein 1): ISO from CTD PMID:30377735
- Gsk3b (glycogen synthase kinase 3 beta): treatment, IMP PMID:28440874
- Cyp11b2 (cytochrome P450, family 11, subfamily b, polypeptide 2): IMP PMID:15364804
- Mir21 (microRNA 21): ISO from CTD PMID:29355689
- Ep300 (EP300 lysine acetyltransferase): IEP PMID:18697823; ISO from ClinVar
- Idua (alpha-L-iduronidase): treatment, ISO PMID:33145772

Disease: heart disease
A cardiovascular system disease that involves the heart.
Identifier: DOID:114
Synonyms: cardiac disease; cardiac diseases; heart diseases
Parent terms: is a thoracic disease; is a cardiovascular system disease
Child terms with annotated genes: hereditary systemic amyloidosis 1 (2); cardiomyopathy (1076); endocardium disease (49); pericardium disease (11); chronic atrial and intestinal dysrhythmia (1); FICUS syndrome (1); GM1 gangliosidosis type 1 (3); immunoglobulin light chain amyloidosis (3); agenesis of corpus callosum, cardiac, ocular, and genital syndrome (1); lethal congenital glycogen storage disease of heart (1); heart conduction disease (300); endocarditis (1); hypertensive heart disease (2); cystic echinococcosis (6); congenital heart disease (1028); heart valve disease (542); congestive heart failure (543); Cardiac Arrhythmias (667); High Cardiac Output (1); NEURODEVELOPMENTAL-CRANIOFACIAL SYNDROME WITH VARIABLE RENAL AND CARDIAC ABNORMALITIES (2); Cardiac Fibrosis (66); Cardiomegaly (721); Ventricular Outflow Obstruction (400); Heart Rupture (2); Cardiac Output, Low (3); Heart Neoplasms (4); Myocardial Ischemia (952); Acute Heart Injury (4); myocardial stunning (4); heart aneurysm (7); toxocariasis (3)
